manganese ion binding
Dictyostelium discoideum, Gene Ontology annotations

Binding to a manganese ion (Mn).

Identifier: GO:0030145
Synonyms: manganese binding; Mn binding
Parent terms: is a transition metal ion binding
Aspect: molecular function
Evidence codes: IBA biological aspect of ancestor; IDA direct assay; IEA electronic annotation; ISS sequence or structural similarity

Genes annotated directly (7):
- xpnpep1 (Xaa-Pro aminopeptidase 1): enables, ISS
- DDB_G0289195 (arginase/agmatinase/formiminoglutamase family protein): enables, IBA
- pde3 (cGMP-specific phosphodiesterase): enables, IDA PMID:11171061
- impa1 (inositol monophosphatase): enables, ISS
- sod2 (superoxide dismutase): enables, IBA
- repG (flap structure specific endonuclease 1): enables, ISS
- DDB_G0271904 (phosphoenolpyruvate carboxykinase): enables, IBA

Genes annotated directly: enables, IEA (7):
- dcp2 (mRNA-decapping enzyme 2)
- DDB_G0273617 (hypothetical protein)
- DDB_G0273137 (hypothetical protein)
- pepD (peptidase D)
- mre11 (3'-5' exonuclease)
- lap (leucine aminopeptidase)
- xpnpep3 (Xaa-Pro aminopeptidase 3)
